# positive regulation of multicellular organism growth

Organism: Macaca mulatta
Source: Gene Ontology annotations
Aspect: biological process
Evidence codes: IEA electronic annotation

Any process that activates or increases the frequency, rate or extent of growth of an organism to reach its usual body size.

Genes annotated directly: involved in, IEA (8):
GHSR, GHRHR, SMO, PLS1, SH3PXD2B, GHR, VIL1, PPIB

Identifier: GO:0040018
Synonyms: positive regulation of body growth; positive regulation of body size
Parent terms: is a regulation of multicellular organism growth; is a positive regulation of developmental growth; is a positive regulation of multicellular organismal process
Regulates: positively regulates multicellular organism growth
